mesectoderm
Drosophila melanogaster, FlyBase phenotype annotations (phenotypic class, or the anatomical structure affected)

A double row of cells located at the midline from the end of gastrulation when the mesectoderm anlage of either side meet at the midline (Campos-Ortega and Hartenstein, 1997). Initially there are approximately eight cells per segment, which soon divide to become approximately 16 cells, but these do not have a clear metameric organization at this stage (Campos-Ortega and Hartenstein, 1997; Kearney et al., 2004). These cells become elongated during stage 8, so that one end remains exposed to the outside of the embryo at the midline, in line with the ectoderm, while the other end maintains contact with the mesoderm (Campos-Ortega and Hartenstein, 1997).

Identifier: FBbt:00000136
Parent terms: is a developing embryonic structure; is a primordium; part of ectoderm
Child terms with annotated genes: MP1 precursor (1); embryonic ventral midline neuroblast (1)

Genes whose perturbation gives this phenotype (5):
- cno (canoe): cno<R2> PMID:19596848
- RhoGEF2 (Rho guanine nucleotide exchange factor 2): RhoGEF2<1.1> (germline clone) PMID:9428514; RhoGEF2<4.1> (germline clone) PMID:9428514
- sim (single-minded): sim<1>; sim<unspecified>
- sli (slit): sli<2> PMID:10226006
- vvl (ventral veins lacking): vvl<dfr-E82> PMID:9012536; vvl<dfr-B1.57> PMID:9012536
